Organism: Drosophila melanogaster
Source: Gene Ontology annotations
Aspect: biological process
Evidence codes: IBA biological aspect of ancestor; ISS sequence or structural similarity

Genes annotated directly (3):
- Trm7-34 (tRNA methyltransferase 7-34): involved in, ISS; IBA
- Trm7-32 (tRNA methyltransferase 7-32): involved in, IBA
- CG33172 (uncharacterized protein): involved in, ISS

GO term: wobble position ribose methylation
The process in which the ribose base of the nucleotide at position 34 in the anticodon of a tRNA is post-transcriptionally methylated at the 2'O position.
Identifier: GO:0002130
Parent terms: is a tRNA nucleoside ribose methylation
Child terms with annotated genes: wobble position guanine ribose methylation (1); wobble position cytosine ribose methylation (1)
